SPZ1 (spermatogenic leucine zipper 1)
Homo sapiens, ChEA3 tissue library, upper GI

Content: genes co-expressed with the factor in samples of this tissue

Co-expressed genes (300):
OR8A2P, IGHVIII-5-1, LCE4A, RP1-223D17.1, RP5-891H21.1, RP11-48L13.1, AC062016.2, PRAMEF28P, OR8U8, MRM3P2, RPL23AP68, BX072566.1, RP11-183K14.1, LCE6A, OR4C3, RPL12P5, FAM166AP9, DNM1P49, OR2T2, RP11-564P9.1, RAC1P6, FGF7P1, IFNL4P1, MBD3L5, RP11-96J19.4,
KRTAP9-3, BPIFB3, COX6CP18, NOS2P4, RP11-323A7.1, TRBV24OR9-2, OR51A1P, OR1A1, OR7G1, CTD-2183H9.7, RXFP3, RP11-210L7.1, RP13-324D24.1, AC090018.1, SOHLH1, OR4K7P, HIGD1AP2, OR5BC1P, OR1E1, TRBV15, RP11-118N24.2, AC009892.5, RP11-536C10.19, RP11-72M10.2, VN1R79P,
RP11-622J9.1, OR4D8P, RP11-65E10.1, AC103563.2, FAM166AP6, CCNG1P1, OTX2P1, RP11-432M8.3, GLDCP1, CTC-280C13.1, HSFY1P1, RP11-56P9.8, EI24P1, RP11-453N3.1, VN1R88P, APOOP2, OR2G6, OR51S1, RP11-60C6.8, RP11-72J9.1, RP11-94P11.3, AC002314.4, OR8B3, AC005178.1, RP11-407P15.2,
MTCO1P39, RP11-331O9.2, RP11-616M22.9, RP4-560B9.5, OR7E19P, RP11-60E8.3, CTB-60E11.12, RP3-431P23.2, RP11-379K17.2, GIMD1, RP11-265D19.8, TSEN2P1, RP11-46I8.4, OR4P4, RP11-554D15.2, KRTAP4-6, RP11-344N17.6, PPP1R10P1, RP11-408E5.6, OR6D1P, RP1-63P18.2, RP11-857B24.2, PSMB11, SEPTIN14P1, DNAAF11P1,
AC013268.4, DPRXP2, AC128677.3, RP11-243J16.8, SMIM12P1, RP11-679I18.4, AP1B1P2, PPP1R26P5, HMGN2P16, RP5-937E21.1, CFL1P8, RARRES2P9, CH17-60O17.6, GRAMD4P4, MTATP6P31, PTP4A1P5, REXO1L6P, RP11-492M19.3, RP11-693J15.3, OR6K6, DEFB107A, ELK1P1, RP11-46D6.5, FAM90A8, AP000889.2,
SMC4P1, CTD-2501O3.2, ATG3P1, RP11-313I2.10, IL9RP2, RP11-179G8.1, RP11-321E2.12, RP11-489M13.3, SNRPGP7, RP11-580P21.1, RBMY1D, RP11-300I6.5, SOCS2P2, MTCO1P46, AC009892.9, RP11-386B1.1, RP11-126O22.7, IGLV3-22, OR8Q1P, IGHVII-51-2, MED15P8, MTATP6P30, AC092570.1, OR6K3, RP11-118M12.2,
RP11-552E4.4, LL0XNC01-220B11.1, LCE1F, RP11-406A20.5, OR5AU1, FBXO36P1, AC011225.1, CHCHD3P3, NUP210P1, RP11-5P18.3, AC007322.1, AC009969.1, AP000351.1, RP11-408E5.8, OR4A50P, RP11-710N8.3, OR8U1, RP11-707M1.7, AC012362.3, TAF9BP2, TP53TG3HP, SNAI1P1, IFNA22P, TRAV5, PRAMEF22,
OPN1LW, RP11-288C17.3, C1QL1P1, CTC-459F4.8, KRT126P, ST6GALNAC2P1, REXO1L8P, LOC401913, LARP1BP2, CRIPTOP7, FECHP1, RP11-552E4.5, RP11-472F21.1, TRAV8-1, RP11-459O16.7, TRBV8-2, CTB-83J4.3, IGLVVII-41-1, RP11-118E9.1, CTD-2144E22.11, OR5BP1P, GFRA4, GAPDHP50, RP11-216P16.4, OR4S1,
OR14A16, SNRPGP13, SMR3A, RP11-313I2.13, OR12D1, RP11-566F5.1, IZUMO1R, RPS3AP52, TUBB3P2, SEPHS1P7, RP11-395I6.1, ECM1P2, RP11-474L11.3, RP11-440J4.2, BCL2L12P1, SIGLEC7, ERVW-2, RP11-104C4.2, OR8G3, AC008984.7, RP11-753G20.2, FLT1P1, RP11-276H19.4, RP11-88H1.1, ATP6V0E1P3,
ABC7-481722F1.1, BPIFA1, RP11-517B11.6, ANHX, CTD-3187F8.6, SDCBP2P1, RP11-107P7.6, DNAJA1P5, GH1, AC114755.5, RP11-810K23.10, BNIP3P36, CH507-145C22.2, RP11-126O22.9, MRPL35P4, RP3-343K2.4, MED15P5, TRAJ12, ATP5MGP6, RP11-97N10.1, KB-288A10.17, RP11-667M19.5, AJ239321.3, RP1-229K20.9, OR8H1,
AC007115.3, RP11-89M20.1, HMGN2P26, IGLV3-6, CASP3P1, OR8K3, RP11-379J13.1, RP11-643N23.1, RP11-404K5.3, KRTAP3-3, OR10AG1, RP3-455E7.1, ACTR3BP6, CTB-186H2.2, RP11-178H8.3, HMGB3P13, CTB-60E11.11, AC006548.26, OR11J5P, PRELID3BP2, MTCO2P31, OR2B11, RP11-350G8.4, FUNDC2P3, RP11-26C10.1,
TBC1D3P6, RBPJP2, KRTAP4-3, PCNPP4, RP11-317M22.1, AC087499.8, DUSP29, KRTAP3-4P, RP11-817O13.1, POTEB, RPS29P26, IGLVIV-59, KRTAP21-3, OR6Q1, AC091813.2, RFPL4AP1, RP11-494O16.3, TRAV2, KATNBL1P5, PRELID1P2, OR7G3, SCGB1C1, BMP15, OR2S2, HNRNPDP2
